KI polyomavirus Stockholm 60: curated Gene Ontology annotations
Source: UniProt-GOA
Evidence codes: ISS sequence or structural similarity

3'-5' DNA helicase activity (molecular function, GO:0043138)
- P0DOI6 (Large T antigen): enables, ISS

ATP hydrolysis activity (molecular function, GO:0016887)
- P0DOI6: enables, ISS

host cell endoplasmic reticulum (cellular component, GO:0044165)
- P0DOJ2 (Minor capsid protein VP2): located in, ISS

host cell endoplasmic reticulum membrane (cellular component, GO:0044167)
- P0DOJ2: located in, ISS

host cell nucleus (cellular component, GO:0042025)
- P0DOI6: located in, ISS
- P0DOI9 (Small t antigen): located in, ISS
- P0DOI3 (Major capsid protein VP1): located in, ISS
- P0DOJ2: located in, ISS
